Organism: Homo sapiens
Source: Enrichr library Rummagene transcription factors
Set type: gene sets mined from supplementary tables of open-access papers
Resource: https://rummagene.com/

Genes (25):
- ASAP2 (ArfGAP with SH3 domain, ankyrin repeat and PH domain 2)
- OVOL2 (ovo like zinc finger 2)
- PALS2 (protein associated with LIN7 2, MAGUK p55 family member)
- PARD3 (par-3 family cell polarity regulator)
- PARVB (parvin beta)
- PAWR (pro-apoptotic WT1 regulator)
- PBRM1 (polybromo 1)
- PC (pyruvate carboxylase)
- PCBP3 (poly(rC) binding protein 3)
- PCCA (propionyl-CoA carboxylase subunit alpha)
- PCDH15 (protocadherin related 15)
- PCSK1 (proprotein convertase subtilisin/kexin type 1)
- PCYT1B (phosphate cytidylyltransferase 1B, choline)
- PDE1C (phosphodiesterase 1C)
- PDE3B (phosphodiesterase 3B)
- PDE9A (phosphodiesterase 9A)
- PECAM1 (platelet and endothelial cell adhesion molecule 1)
- PELI2 (pellino E3 ubiquitin protein ligase family member 2)
- PEX5L (peroxisomal biogenesis factor 5 like)
- PHC3 (polyhomeotic homolog 3)
- PHF14 (PHD finger protein 14)
- PHGDH (phosphoglycerate dehydrogenase)
- PHLDB3 (pleckstrin homology like domain family B member 3)
- PI4K2B (phosphatidylinositol 4-kinase type 2 beta)
- PIK3C3 (phosphatidylinositol 3-kinase catalytic subunit type 3)

Gene set: PMC10330983-ab-22-0432-Supplementary-Table-8.pdf-20-OVOL2 OVOL2
Study: PMC10330983
